# GTP biosynthetic process

Organism: Candida parapsilosis CDC317
Source: Gene Ontology annotations
Aspect: biological process
Evidence codes: IEA electronic annotation

The chemical reactions and pathways resulting in the formation of GTP, guanosine triphosphate.

Genes annotated directly (1):
- YNK1 (nucleoside diphosphate kinase): acts upstream of or within, IEA

Identifier: GO:0006183
Synonyms: GTP anabolism; GTP biosynthesis; GTP formation; GTP synthesis
Parent terms: is a nucleoside triphosphate biosynthetic process; is a purine ribonucleotide biosynthetic process; is a purine ribonucleoside triphosphate biosynthetic process; is a GTP metabolic process
